Organism: Dictyostelium discoideum
Source: Gene Ontology annotations
Aspect: molecular function
Evidence codes: IBA biological aspect of ancestor; IEA electronic annotation

Genes annotated directly (3):
- DDB_G0269658 (hypothetical protein): enables, IEA
- cnrI (SET domain-containing protein): enables, IEA
- DDB_G0277333 (hypothetical protein): enables, IEA

Genes annotated directly: enables, IBA (10):
DDB_G0271316, DDB_G0277003, DDB_G0281059, DDB_G0285209, DDB_G0287111, DDB_G0288643, DDB_G0291195, DDB_G0291484, DDB_G0292048, DDB_G0293078

Further genes annotated to more specific terms (55):
- bopA (hypothetical protein)
- DDB_G0267502 (hypothetical protein)
- DDB_G0268132 (SET domain-containing protein)
- DDB_G0268252 (hypothetical protein)
- DDB_G0268280 (hypothetical protein)
- DDB_G0268386 (hypothetical protein)
- DDB_G0268558 (hypothetical protein)
- DDB_G0269826 (hypothetical protein)
- DDB_G0270580 (UPF0558 protein)
- DDB_G0271754 (hypothetical protein)
- DDB_G0272708 (hypothetical protein)
- DDB_G0273253 (SET domain-containing protein)
- DDB_G0273393 (MYND-type zinc finger-containing protein)
- DDB_G0273589 (SET domain-containing protein)
- DDB_G0273591 (MYND-type zinc finger-containing protein)
- DDB_G0275621 (hypothetical protein)
- DDB_G0276237 (hypothetical protein)
- DDB_G0277331 (SET domain-containing protein)
- DDB_G0278427 (hypothetical protein)
- DDB_G0278505 (hypothetical protein)
- DDB_G0278747 (hypothetical protein)
- DDB_G0278829 (hypothetical protein)
- DDB_G0279347 (hypothetical protein)
- DDB_G0279755 (OB fold-containing protein, nucleic acid binding)
- DDB_G0280123 (hypothetical protein)
- DDB_G0280421 (hypothetical protein)
- DDB_G0281259 (hypothetical protein)
- DDB_G0281543 (hypothetical protein)
- DDB_G0282393 (hypothetical protein)
- DDB_G0283443 (SET domain-containing protein)
- DDB_G0287857 (hypothetical protein)
- DDB_G0288227 (histone-lysine N-methyltransferase)
- DDB_G0288271
- DDB_G0288495 (hypothetical protein)
- DDB_G0289303 (SET domain-containing protein)
- DDB_G0290183 (hypothetical protein)
- DDB_G0292140 (SET domain-containing protein)
- DDB_G0292454 (SET domain-containing protein)
- DDB_G0293118 (hypothetical protein)
- DDB_G0293294 (hypothetical protein)
- DDB_G0294595 (MYND-type zinc finger-containing protein)
- DDB_G0294629 (SET domain-containing protein)
- dotA (DOT1 domain-containing protein)
- dph5 (diphthamide biosynthesis protein 5)
- fbl (rRNA 2'-O-methyltransferase)
- icmA-1
- icmA-2
- mgmt
- midA (DUF185 family protein)
- pcmA (hypothetical protein)
- prmt1
- prmt2
- prmt5 (Skb1 family protein)
- set1 (SET domain-containing protein)
- suvA (SET domain-containing protein)

GO term: protein methyltransferase activity
Catalysis of the transfer of a methyl group (CH3-) to a protein.
Identifier: GO:0008276
Synonyms: protein methylase activity
Parent terms: is a methyltransferase activity; is a catalytic activity, acting on a protein
Child terms with annotated genes: methylated-DNA-[protein]-cysteine S-methyltransferase activity (1); diphthine synthase activity (1); protein-arginine N-methyltransferase activity (6); protein-lysine N-methyltransferase activity (38); protein-L-histidine N-tele-methyltransferase activity (2); protein-glutamine N-methyltransferase activity (4); histone methyltransferase activity (35); protein carboxyl O-methyltransferase activity (4); N-terminal protein N-methyltransferase activity (1); protein-L-histidine N-pros-methyltransferase activity (1); diphthine methyl ester synthase activity (1)
